autosomal dominant nonsyndromic deafness 20
Rattus norvegicus, Alliance of Genome Resources disease annotations

An autosomal dominant nonsyndromic deafness that is characterized by postlingual onset with high frequency progressive hearing loss and has material basis in mutation in the ACTG1 gene on chromosome 17q25.

Identifier: DOID:0110550
Synonyms: autosomal dominant deafness 20; AUTOSOMAL DOMINANT NONSYNDROMIC HEARING LOSS 20; Deafness, autosomal dominant 20/26; DFNA20; DFNA26
Parent terms: is a autosomal dominant nonsyndromic deafness
Evidence codes: IEA electronic annotation

Associated genes (9):
- Acta1 (actin, alpha 1, skeletal muscle): implicated via orthology, IEA based on ACT1 (Sce)
- Acta2 (actin alpha 2, smooth muscle): implicated via orthology, IEA based on ACT1 (Sce)
- Actb (actin, beta): implicated via orthology, IEA based on ACT1 (Sce)
- Actbl2 (actin, beta-like 2): implicated via orthology, IEA based on ACT1 (Sce)
- Actc1 (actin, alpha, cardiac muscle 1): implicated via orthology, IEA based on ACT1 (Sce)
- Actg1 (actin, gamma 1): implicated via orthology, IEA based on ACT1 (Sce), ACTG1 (Hsa)
- Actg1-ps4 (actin, gamma 1, pseudogene 4): implicated via orthology, IEA based on ACT1 (Sce)
- Actg1l1 (actin, gamma 1 like 1): implicated via orthology, IEA based on ACT1 (Sce), ACTG1 (Hsa)
- Actg2 (actin gamma 2, smooth muscle): implicated via orthology, IEA based on ACT1 (Sce)
